Organism: Homo sapiens
Source: miEAA, NPInter mature

microRNAs (1):
hsa-miR-106a-3p

microRNA set: RP11-77K12.8
